Set: Regulation of Cardiac Muscle Cell Proliferation (GO:0060043)
Species: Homo sapiens
Database: Enrichr library GO Biological Process 2026
Set type: genes annotated to a Gene Ontology biological process
Resource: http://www.geneontology.org/

Genes (22):
BMP10 BMPR1A ERBB4 FGF2 FGFR2 GLI1 MEF2C NOG NOTCH1 NRG1 PIM1 RBP4 RBPJ RUNX1 TBX2 TBX20 TBX5 TGFBR1 TGFBR3 TP73 VGLL4 ZFPM2
